Organism: Mus musculus
Source: Mouse Genome Informatics, Mammalian Phenotype annotations of single-gene genotypes

Genes whose perturbation gives this phenotype (3):
- Col4a2 (collagen, type IV, alpha 2): Col4a2<em1(IMPC)Wtsi>/Col4a2<em1(IMPC)Wtsi>
- Tulp4 (TUB like protein 4): Tulp4<tm1a(KOMP)Wtsi>/Tulp4<tm1a(KOMP)Wtsi> PMID:38115643
- Hoxa3 (homeobox A3): Hoxa3<tm1Mrc>/Hoxa3<tm1Mrc> PMID:20498049

Further genes annotated to more specific terms (2):
- Eya1 (EYA transcriptional coactivator and phosphatase 1)
- Zmynd11 (zinc finger, MYND domain containing 11)

Phenotype: abnormal thyroid gland isthmus morphology
any structural anomaly of the narrow median bridge that joins together the lower thirds of the two lateral (right and left) lobes of the thyroid gland and usually covers the second and the third tracheal rings; the thyroid isthmus is variable in presence and size, can change shape and size, and can encompass a cranially extending pyramid lobe (lobus pyramidalis or processus pyramidalis), remnant of the thyroglossal duct
Identifier: MP:0013162
Synonyms: abnormal isthmus glandulae thyroideae morphology; abnormal thyroid isthmus morphology
Parent terms: is a abnormal thyroid gland morphology
Child terms with annotated genes: absent thyroid gland isthmus (4)
